Organism: Gallus gallus
Source: Gene Ontology annotations
Aspect: biological process
Evidence codes: IBA biological aspect of ancestor; IEA electronic annotation

Genes annotated directly (4):
- SBNO2 (strawberry notch homolog 2): involved in, IBA
- CSF1 (colony stimulating factor 1): involved in, IBA
- CSF1R (colony stimulating factor 1 receptor): involved in, IBA; IEA
- EFNA2 (ephrin A2): involved in, IBA; IEA

Genes annotated directly: involved in, IEA (17):
- TFRC (transferrin receptor)
- IREB2 (iron responsive element binding protein 2)
- GLO1 (glyoxalase I)
- FARP2 (FERM, ARH/RhoGEF and pleckstrin domain protein 2)
- GAB2 (GRB2 associated binding protein 2)
- TNFRSF11A (TNF receptor superfamily member 11a)
- SLC4A2 (solute carrier family 4 member 2)
- EPHA2 (EPH receptor A2)
- ITGA9 (integrin subunit alpha 9)
- FOXP1 (forkhead box P1)
- ITGB1 (integrin subunit beta 1)
- TNFSF11 (tumor necrosis factor superfamily member 11)
- DCSTAMP (dendrocyte expressed seven transmembrane protein)
- A0A8V0XN35
- TRAF6 (TNF receptor associated factor 6)
- BMP2 (bone morphogenetic protein 2)
- WISP1 (WNT1 inducible signaling pathway protein 1)

Further genes annotated to more specific terms (4):
- P2RX5 (purinergic receptor P2X 5)
- OCSTAMP
- SH3PXD2A (SH3 and PX domains 2A)
- CD81 (CD81 molecule)

GO term: osteoclast differentiation
The process in which a relatively unspecialized monocyte acquires the specialized features of an osteoclast. An osteoclast is a specialized phagocytic cell associated with the absorption and removal of the mineralized matrix of bone tissue.
Identifier: GO:0030316
Synonyms: osteoclast cell differentiation
Parent terms: is a myeloid leukocyte differentiation
Child terms with annotated genes: osteoclast development (2); multinuclear osteoclast differentiation (5)
